SODIUM CARBONATE
Homo sapiens, Probes & Drugs

Targets (4):
- CA9 (carbonic anhydrase 9): inhibitor
- CA2 (carbonic anhydrase 2): inhibitor
- CA1 (carbonic anhydrase 1): inhibitor
- CA4 (carbonic anhydrase 4): inhibitor
